Organism: Homo sapiens
Source: Harmonizome dataset GWASdb SNP-Phenotype Associations
Set type: phenotype
Association: gene-phenotype associations by manual GWAS curation
Measurement: genetic association by data aggregation from genome-wide association and other genetic association studies

Genes (36):
- TACC3 (transforming acidic coiled-coil containing protein 3)
- PSCA (prostate stem cell antigen)
- CLPTM1L (CLPTM1 like)
- SLC14A1 (solute carrier family 14 member 1 (Kidd blood group))
- MYNN (myoneurin)
- LSP1 (lymphocyte specific protein 1)
- UGT1A10 (UDP glucuronosyltransferase family 1 member A10)
- CDKAL1 (CDKAL1 threonylcarbamoyladenosine tRNA methylthiotransferase)
- PAG1 (phosphoprotein membrane anchor with glycosphingolipid microdomains 1)
- MEOX2 (mesenchyme homeobox 2)
- MCF2L (MCF.2 cell line derived transforming sequence like)
- ENPEP (glutamyl aminopeptidase)
- CCDC3 (coiled-coil domain containing 3)
- COL13A1 (collagen type XIII alpha 1 chain)
- LRRC31 (leucine rich repeat containing 31)
- ABLIM1 (actin binding LIM protein 1)
- SNAP47 (synaptosome associated protein 47)
- LOC100507462
- BIN2 (bridging integrator 2)
- RGS6 (regulator of G protein signaling 6)
- CELA1 (chymotrypsin like elastase 1)
- FUT2 (fucosyltransferase 2 (H blood group))
- KIRREL3 (kirre like nephrin family adhesion molecule 3)
- NIBAN1 (niban apoptosis regulator 1)
- ST8SIA6 (ST8 alpha-N-acetyl-neuraminide alpha-2,8-sialyltransferase 6)
- SORBS2 (sorbin and SH3 domain containing 2)
- ROR1 (ROR family WNT receptor 1)
- EML2 (EMAP like 2)
- GRM5 (glutamate metabotropic receptor 5)
- GSG1 (germ cell associated 1)
- CACNA1A (calcium voltage-gated channel subunit alpha1 A)
- GALNT18 (polypeptide N-acetylgalactosaminyltransferase 18)
- CACNB4 (calcium voltage-gated channel auxiliary subunit beta 4)
- LARGE1 (LARGE xylosyl- and glucuronyltransferase 1)
- CASC15 (cancer susceptibility 15)
- IZUMO1 (izumo sperm-oocyte fusion 1)

Gene set: bladder neoplasm
The presence of a neoplasm of the urinary bladder. (Human Phenotype Ontology, HP_0009725)
Link: http://jjwanglab.org/gwasdb/gwasdb2/gwasdb2/go_trait/HP:0009725
